Organism: Homo sapiens
Source: Enrichr
Each entry lists genes read from a pathway figure of a published paper.

POLB, FEN1, POLE, RAD52, LIG1, OGG1, XPA, NEIL1 (PMC4522390 F1)
PSD, PC, PCCB, PCCA, PCX, ACP3, LPA, LIPA (PMC5615194 F2)
MCEE, MMAB, PCCB, PCCA, MMUT, MMAA (PMC3073074 F1)
JUN, MGMT, MCAM, PTEN, EGFR (PMC4523298 F3)
LATS2, LATS1, SRC, PDK1, EGFR, LPA (PMC4523609 F9)
MYD88, TRAF6, TAB3, TAB2, USP18, TAB1 (PMC4523862 F8)
SUZ12, EED, WIF1, ME3, EZH2 (PMC4524753 F2)
PC, MAG, DGAT2, DGAT1, LPA (PMC4526153 F4)
IL6R, TRPV4, CDC25A, IGF1, SEC63, HIF1A, MTOR, CFTR (PMC4526263 F1)
MAX, ELF3, RHEB, BAD, MYC, TSC2 (PMC4526774 F2)
DDB1, CRBN, IRF7, RIGI, IL2 (PMC4528065 F7)
LATS2, LATS1, MST1, AMOTL2, RICTOR, MTOR (PMC4528105 F1)
RPL4, ELF4, WNK1, RPS6, AGO1 (PMC4528250 F5)
ATG3, ATG10, ATG7, ATG14, ATG13, DCP2 (PMC4528364 F8)
PDPK1, BDNF, GAB1, CAMK4, FRS2, GRB2, SYN1 (PMC4529006 F1)
ERBB2, HGF, ERBB3, MET, MTOR, EGFR (PMC4202123 F3)
SRC, SRSF1, BCL2L1, MTOR, CD44 (PMC4529925 F3)
C5, FH, C6, C7, C9, TCN1, FLNB, C3 (PMC4530367 F1)
EBP, TRAF5, TRAF6, TNF, TRAF2, TAB2, IL17RC (PMC4530463 F1)
UNC80, AGO2, REL, FADD, TAB3, TAB2 (PMC4530548 F1)
TH, DST, IVD, AGT, CS, PDK2 (PMC4531352 F3)
IL7, METTL3, JAK3, JAK1, IL7R (PMC5729908 F9)
BAD, ILK, PTEN, CRK, BRAF, FYN, SHE, VASP (PMC4532404 F7)
GSK3B, APC, LRRK2, LRP6, LRP5, WNT3 (PMC4344548 F1)
AR, ERBB2, CX3CR1, HBEGF, CX3CL1 (PMC4533861 F7)
YWHAE, UBC, PRPF4, OFD1, TCEANC, CBY2, CP, AMOT (PMC4534355 F5)
PCNA, CDK4, CDK2, RAE1, ATR (PMC3791614 F1)
MDH2, ENO1B, GPD2, DLST, ENO1, ACO2, ACO1 (PMC4535673 F3)
BCR, CXCL12, CXCL13, SYK, CXCR4, CCL4, CXCR5, CCL3 (PMC4536758 F1)
SRC, ALCAM, ERBB2, TNF, MTOR (PMC4538335 F1)
VCP, BAG3, NBR1, MPP1, CANX, HIKESHI, ATG7, ATG5 (PMC4539002 F1)
SST, NPR1, GRP, NPPB, ITCH (PMC4539294 F2)
DIABLO, FAS, BAX, FADD, TNF, BID (PMC3760419 F4)
PCNA, SRC, STAT3, STAR, TSC2, BRAF, ATR, RS1 (PMC4539601 F4)
BMP2, SMAD4, SMAD1, SOST, DKK1, RUNX2 (PMC4540190 F8)
SMAD3, UNK, SMAD2, SMAD4, SMAD7 (PMC4541793 F1)
TUB, MMP7, APC, CAT, TCF7, PCK1, PPARD (PMC4543455 F5)
MAL, TRAF6, FADD, TRAF3, IRAK4, TLR4 (PMC4544004 F8)
NOTCH3, NOTCH1, EGF, NOTCH2, HES1, NUMB (PMC4544712 F1)
NRP1, APP, SEMA3A, EPHA4, CD44 (PMC4132373 F1)

Collection: PFOCR Pathways 2023
